Gene set: PMC3564263-msb201265-s8.xls-Up-regulated genes-Phosphate Metabolism
Species: Homo sapiens
Database: Enrichr library Rummagene signatures
Study: PMC3564263
Set type: gene sets mined from supplementary tables of open-access papers
Resource: https://rummagene.com/

Labelled up (20):
MAP3K5, SLC25A23, SLC25A33, CDC14A, CLP1, CDC25B, SLC25A19, SLC25A42, STC2, ERN1, SLC25A38, STK10, CDC25C, SLC25A35, SLC25A28, GDA, STK25, PASK, NEK8, MAP2K3
